# chondrocyte hypertrophy

Organism: Canis lupus familiaris
Source: Gene Ontology annotations
Aspect: biological process
Evidence codes: ISS sequence or structural similarity

The growth of a chondrocyte, where growth contributes to the progression of the chondrocyte over time.

Genes annotated directly (1):
- SOX9 (SRY-box transcription factor 9): involved in, ISS

Identifier: GO:0003415
Parent terms: is a developmental cell growth; part of chondrocyte development
Child terms with annotated genes: growth plate cartilage chondrocyte growth (1)
